# gill

Organism: Homo sapiens
Source: Harmonizome dataset TISSUES Text-mining Tissue Protein Expression Evidence Scores
Set type: tissue
Association: protein-tissue associations from automated text-mining of biomedical literature
Measurement: association by text-mining

A paired respiratory organ in fishes consisting of gill filaments on the gill arch in the posterior portion of the head and usually providing the primary exchange of gases between the blood and the surrounding water. (BRENDA Tissue and Enzyme Source Ontology, BTO_0000518)

Genes (427):
DNAH8 EYA1 FRY OSTF1 GSTA2 GSTA3 GSTA4 GSTA1 RHBG CAT STC1 SOD2 HSPA4 GPX5 GPX1 GPX4 GSR MGAM ACHE TIPRL SPG7 SLC9A3 AQP3 ATP6V0A1 RHAG
ZNHIT2 PCNP AHR SIX1 ADSL IGF1 HPGDS HOXB1 PRL HOXA2 CFTR ATP11A LITAF PRLR AGAP2 ATP11B LYZ CALCA KRTCAP2 SLC9A2 LBR CZIB NR3C2 PGLYRP1 GOT2
ARNT2 NPR3 GOT1 ILF2 OSCAR NR3C1 CA2 HSP90AA1 GHR CA5A FXYD6P3 AGL SHC2 G6PD SIX5 CS TRPV5 OARD1 CLCN3 USP9X HOXA3 ABCG2 TAMALIN ALPP PKM
AQP10 CALM3 CALM2 CALM1 TBX10 CYP1A1 STT3B PPIG CA5B LEAP2 HAMP N4BP1 HMX3 HOXD4 GUCY2C RPL10 MNX1 NPR1 GLUL TSLIG1 NPPC PRR13 ATP12A GCAT ATP4A
TDP2 NPPA IMPA1 MDH2 SPATC1 SLC25A20 FOXI1 TFAP2A MPHOSPH6 CA7 KIFC1 CA4 KDSR FOXL2 ACP3 TBK1 SLC30A1 HSPD1 NKX2-1 UTS2 MDH1 PKLR SLC41A2 ALPG ALPL
ACOX1 GCM2 FXYD2 DIO3 WRNIP1 CTSO HSPA8 MSC ACTB CA8 CA14 DECR1 TBL2 ACTG1 NPS HIGD1A TXN SLC26A4 CCDC91 FOXL1 LRRC4C MYG1 RHCG CA6 NKX3-2
ARNT ATP7A BOD1 KCNH4 TUBB CARD6 CA12 CYP1B1 MGST1 TG HSD3B7 SOCS2 PYGB PYGL PYGM BCHE TRAF7 PRODH RPS27L CASR GNRHR2 IMPA2 TYR REL SLC4A4
FOXI2 PTH EDN1 FUCA1 ADD2 SAP18 OCLN UCHL5 TBL3 CHRD CA13 UGT1A7 UGT1A10 UGT1A5 UGT1A8 LRG1 UGT1A4 PAX9 NDUFAB1 CA3 SERPINB6 IL4I1 FTL PFAS UGT1A9
ABCC13 RPS20 PAX2 TSPO CLDN3 FTH1 VAPA CNNM2 IP6K1 GM2A MARVELD2 ATAD3A MX2 EPHA4 CIRBP IRF7 ABCC5 GFRA3 PTHLH DMRTA1 PPARA TSPAN3 MFAP4 ATP6V1A ROMO1
SOX3 COL11A1 GCLC SCLY HOXB2 JPH4 CA1 FXYD7 AGR3 ACE UGT1A1 SLC14A2 CARD14 CISH SNRPA RSPH1 PYCARD MAB21L1 CPEB4 RPS27 GDF11 GATA3 TXN2 AQP1 PRKN
FOXN3 CLDN12 FMO5 COX17 TBX1 CSTB GSTM2 NPTXR CARD10 TLX3 MN1 IP6K2 BPI ALDH9A1 PCNA IL1B KNG1 S100A3 PAX1 NDUFA12 ADHFE1 SLC2A1 FXYD6 FMO2 ARPP21
NOL9 TRPV6 CP DMRT1 CYP26A1 GAPDH H2BC18 H2BC26 H2BC9 H2BC5 PAAF1 MSX2 H2BC1 MSTN MCHR2 MUL1 PTH1R EYA3 FBP2 IGHV1-2 FLAD1 MKX PSMC3IP H2BC4 H2BC7
CTSL CMPK1 BANF1 NKX2-2 GPR18 BARX2 YME1L1 S100A5 ACER3 NOTCH1 ADCYAP1 CFAP410 CA9 FGF8 MAB21L2 SEPHS1 FCSK CASP3 CYP26C1 TCF7L1 TAX1BP1 ABCB11 BHMT ANK1 CCL13
CYLD GH1 CPSF4 LGR6 MX1 CFAP20 CTSF IRF6 SAA1 RPN1 RSAD2 CHDH MB ISL2 CHD1 FMO1 MCF2 CYP3A4 ARTN ISCU ACCS SHH TXNRD2 LTB SLC26A3
HSPB8 B3GAT1 HK1 NQO1 CREB1 CKM CLEC3A UBP1 STX8 SAV1 HSPA1L SLC6A6 HOXD1 NMS ABCB1 PHC1 IFI44 PAPSS2 EEF1A1 RPA3 SLC25A16 KIF3B SLC34A3 CCL1 SGK1
SLC2A14 CLEC2B VILL CLEC10A GRN TUBB2A MEOX1 ING3 PAX8 SRA1 ITGA2 STAR SLC4A3 CUL1 CARD8 MPEG1 SCNN1A VIPR1 EPHB3 OPRK1 PTGES ATP1A2 TPI1 CXXC5 TLX1
CBLN1 FOXF1 MTSS1 RAG1 IRAK4 RAG2 PPP3R1 ADH5 FGF3 PIGY FOXN1 PLA2G6 TCF7 EGR1 MUC5B CLDN4 LEF1 SLC18A3 PRDX5 AICDA HMGA2 CCKAR FOXP2 FCGR1A SMAD7
UGT1A3 CCL4
